Organism: Homo sapiens
Source: ChEA3 tissue library, liver
Content: genes co-expressed with the factor in samples of this tissue

Co-expressed genes (300):
MT4, IGFL1, CABP7, SPRR1A, C6orf15, TMPRSS13, KRTAP9-8, SCGB1D1, ZP3, MUCL3, KRTAP9-3, LRRC15, CELA3A, SPNS2, ST14, KRTAP4-3, KLK14, KLK12, MUC20, ATP2C2, ESYT3, PADI6, SPRR4, TNNT2, ZBED10P,
PAX7, NGB, PRSS22, LARGE2, CTD-2105E13.6, ANXA11, KLK5, ITGA6, LFNG, CTC-518B2.8, SLC12A7, MGAT5, KRTAP9-9, SFN, WNT9A, UBE2H, ARHGEF4, LAMB3, SLC28A3, PRSS29P, CRHR1, JAG2, SLC60A1, KLK9, RASAL1,
WFS1, KRTAP9-4, TFAMP1, NRARP, SECTM1, SFTPA2, B3GNT3, IL2RA, TPRN, PGLYRP3, ZP1, TMPRSS11E, EEIG1, ATP6V1C2, MUC20P1, RNF39, FGFBP1, LTB, QSOX1, KRTAP9-2, LRRC61, SOX2, SCN5A, RP11-706C16.13, CSF1,
TGFB3, CYSRT1, NECTIN1, RP11-1023L17.2, MUC4, DUSP4, DMPK, CHST3, MACC1, S100A2, LRWD1, MAPK13, DRC10, GRB7, SAPCD2, TCF3, PRSS2, PLAU, DMBX1, AC069513.1, HLA-B, ANKRD2, RP11-465B22.3, NHSL3, SLURP1,
ADGRG1, RNF225, TTC29, RP11-1223D19.6, AC006262.11, BCL2L1, SPTSSB, LHFPL7, KRTAP1-5, ARB2BP, TRPV3, CRCT1, CD2AP, SGPL1, RPTN, DEFB103A, BMP8A, VDR, AGRN, KRTAP1-3, TTC9, HLA-A, IFNL3, ADAM15, BMP8B,
RP11-157L3.10, ZBBX, IL23A, PCDH1, BCL9L, OR10H1, B4GALT1, KRTAP9-7, ADAM21P1, RAB19, DEFB103B, LCE6A, FSTL3, TNFRSF18, CIMIP1, DUSP7, FTH1, TUBB8P11, KCNA10, PALD1, FAM167A, ANKRD65, MICALL2, SPRR1B, ATP13A2,
FAM89B, SLC30A2, REPIN1, WNT10A, WNT7B, CCND1, SPRR2A, ELFN2, WDR38, PTPN20CP, PLEKHM1, KLK10, DOK7, GHITM, USP54, CUZD1, IFNL2, ADCK2, GCNT1P4, AC103563.7, OR4C6, JUP, SLC67A2, RP11-179G8.1, ADAM11,
AP000322.53, CH507-396I9.3, CROCCP5, STOML3, RAB11FIP1, SIM2, SLC45A4, KPRP, MAL, MARK2, ADA, PLA2G4F, IL22RA2, RP11-796L2.1, SDC1, AC074338.5, LCE3D, CYLC1, MMP15, LRRN1, ASPRV1, AVPR1B, CTRB1, TTLL10, BMP3,
EPHX3, BARX2, IL12A, PLXNA1, EVPL, PRSS1, CCSER2, KREMEN2, GPR87, PACSIN1, ZPLD1, CLSTN1, BOLA2P3, RASSF9, HLA-C, C7orf57, GRIN1, BAIAP2L1, GULP1, PEDS1, MELTF, CEP170B, KCNS1, NPTXR, KIAA1191,
TRAV18, TSPAN14, TMC6, CELP, INF2, BCL2L11, VGLL1, CPA4, ITGA3, ITGB8, FGD6, FAM166AP3, PADI1, UPF1, SERINC2, BUB1B-PAK6, CH507-9B2.1, TGFBRAP1, STX19, ID3, VOPP1, TMEM86A, KHSRPP1, CLDN4, ADAM8,
RP11-1223D19.5, SH3BP4, MROH6, PLEKHG3, ANKRD53, BMP4, EFNA3, ITPR3, SH2D5, RP11-368M16.9, SEC24C, SEMA3A, GLIS2, HTR3C, MUC1, DNAJC5, MECOM, POM121L7P, BICDL2, UPK3B, AIFM2, CRACDL, CDKN1B, DUX4L52, CDC42BPG,
PRSS23, DDR1, PFKFB2, SOHLH1, KRT8, RP11-726G23.11, PLEKHA7, MKRN1, CT476828.11, CT476828.22, RP11-757F18.3, RP11-157L3.9, PTHLH, C1orf185, KIF17, ATP2A3, TINAGL1, UNC5B, ASTL, GDE1, TGFA, CAPN5, LLGL2, WNT7A, RNF223

Transcription factor: HES5 (hes family bHLH transcription factor 5)
